Organism: Aspergillus nidulans FGSC A4
Source: Gene Ontology annotations
Aspect: biological process
Evidence codes: IBA biological aspect of ancestor; IMP mutant phenotype; ISO sequence orthology

Genes annotated directly (1):
- glfB (UDP-galactofuranose transporter ugtA): acts upstream of or within, IMP PMID:21693196; ISO PMID:21693196

Genes annotated directly: involved in, IBA (86):
- ANIA_00233 (putative MFS sugar transporter)
- ANIA_00250 (xylose transporter xtrD)
- ANIA_00501 (uncharacterized protein)
- ANIA_00713 (uncharacterized protein)
- ANIA_00938 (putative MFS quinate transporter)
- ANIA_01109 (putative MFS sugar transporter)
- ANIA_01276 (sugar porter family MFS transporter)
- ANIA_01577 (putative MFS lactose permease)
- ANIA_01797 (sugar porter family MFS transporter)
- ANIA_01830 (uncharacterized protein)
- ANIA_01865 (putative MFS sugar transporter)
- ANIA_01889 (uncharacterized protein)
- ANIA_02466 (sugar porter family MFS transporter)
- ANIA_02544 (uncharacterized protein)
- ANIA_02584 (sugar porter family MFS transporter)
- ANIA_02585 (sugar porter family MFS transporter)
- ANIA_02601 (putative MFS maltose transporter)
- ANIA_02614 (uncharacterized protein)
- ANIA_02665 (sugar porter family MFS transporter)
- ANIA_02814 (putative MFS lactose permease)
- ANIA_02958 (putative MFS sugar transporter)
- ANIA_02974 (uncharacterized protein)
- ANIA_03115 (sugar transporter-like protein)
- ANIA_03199 (hexose transporter lacpA)
- ANIA_03204 (putative MFS alpha-glucoside transporter)
- ANIA_03220 (putative MFS quinate transporter)
- ANIA_03233 (sugar porter family MFS transporter)
- ANIA_03261 (uncharacterized protein)
- ANIA_03357 (sugar porter family MFS transporter)
- ANIA_03498 (putative MFS sugar transporter)
- ANIA_03515 (uncharacterized protein)
- ANIA_03836 (uncharacterized protein)
- ANIA_03990 (hexose transporter protein)
- ANIA_04148 (monosaccharide transporter xtrE)
- ANIA_04277 (sugar porter family MFS transporter)
- ANIA_04590 (putative MFS monosaccharide transporter)
- ANIA_04621 (uncharacterized protein)
- ANIA_04630 (sugar porter family MFS transporter)
- ANIA_05029 (uncharacterized protein)
- ANIA_05050 (sugar porter family MFS transporter)
- ANIA_05067 (putative MFS sugar transporter)
- ANIA_05104 (putative MFS monosaccharide transporter)
- ANIA_05263 (uncharacterized protein)
- ANIA_05304 (putative MFS alpha-glucoside transporter)
- ANIA_05551 (uncharacterized protein)
- ANIA_05734 (sugar porter family MFS transporter)
- ANIA_05860 (hexose transporter mstE)
- ANIA_05917 (putative MFS alpha-glucoside transporter)
- ANIA_06098 (uncharacterized protein)
- ANIA_06454 (uncharacterized protein)
- ANIA_06669 (glucose sensor mstC)
- ANIA_06805 (sugar porter family MFS transporter)
- ANIA_06811 (uncharacterized protein)
- ANIA_06831 (uncharacterized protein)
- ANIA_06834 (putative MFS sugar transporter)
- ANIA_06848 (sugar porter family MFS transporter)
- ANIA_06923 (hexose transporter hxtA)
- ANIA_07067 (uncharacterized protein)
- ANIA_07088 (uncharacterized protein)
- ANIA_07097 (putative MFS alpha-glucoside transporter)
- ANIA_07119 (uncharacterized protein)
- ANIA_07344 (uncharacterized protein)
- ANIA_07667 (sugar porter family MFS transporter)
- ANIA_07866 (putative MFS alpha-glucoside transporter)
- ANIA_07938 (sugar porter family MFS transporter)
- ANIA_08084 (sugar porter family MFS transporter)
- ANIA_08112 (uncharacterized protein)
- ANIA_08347 (uncharacterized protein)
- ANIA_08394 (uncharacterized protein)
- ANIA_08400 (sugar porter family MFS transporter)
- ANIA_08448 (uncharacterized protein)
- ANIA_08464 (sugar porter family MFS transporter)
- ANIA_08467 (sugar porter family MFS transporter)
- ANIA_08737 (glucose transporter mstA)
- ANIA_08889 (uncharacterized protein)
- ANIA_08972 (sugar porter family MFS transporter)
- ANIA_09169 (sugar porter family MFS transporter)
- ANIA_09173 (uncharacterized protein)
- ANIA_09184 (sugar porter family MFS transporter)
- ANIA_09295 (uncharacterized protein)
- ANIA_10658 (uncharacterized protein)
- ANIA_10891 (sugar porter family MFS transporter)
- ANIA_11029 (uncharacterized protein)
- fmqE (MFS-type transporter fmqE)
- hxt8 (putative MFS monosaccharide transporter (Hxt8))
- qutD

Further genes annotated to more specific terms (9):
ANIA_00830, ANIA_02289, ANIA_02822, ANIA_02982, ANIA_03915, erg9, ANIA_07618, mfsA, ANIA_02475

GO term: carbohydrate transport
The directed movement of carbohydrate into, out of or within a cell, or between cells, by means of some agent such as a transporter or pore. Carbohydrates are a group of organic compounds based of the general formula Cx(H2O)y.
Identifier: GO:0008643
Parent terms: is a transport
Child terms with annotated genes: oligosaccharide transport (2); carbohydrate transmembrane transport (93)
